Set: proton transport (GO:0015992)
Species: Saccharomyces cerevisiae
Database: YeastEnrichr library GO Biological Process 2018
Set type: genes annotated to a Gene Ontology biological process

Genes (11):
VPH1, MRX19, MDM38, VMA3, YLH47, PFK2, PMA2, VNX1, PMA1, PFK1, SIA1
